Compound: NARINGENIN
Species: Homo sapiens
Database: DGIdb

Targets (9):
- CYP19A1 (cytochrome P450 family 19 subfamily A member 1): TTD
- CYP1A2 (cytochrome P450 family 1 subfamily A member 2): DTC
- CYP1B1 (cytochrome P450 family 1 subfamily B member 1): TTD
- CYP2C19 (cytochrome P450 family 2 subfamily C member 19): DTC
- CYP3A4 (cytochrome P450 family 3 subfamily A member 4): DTC
- ESR2 (estrogen receptor 2): TTD
- GLO1 (glyoxalase I): TTD
- TAS2R39 (taste 2 receptor member 39): agonist; GuideToPharmacology
- TRPM3 (transient receptor potential cation channel subfamily M member 3): blocker; GuideToPharmacology
